GO term: protein destabilization
Species: Canis lupus familiaris
Database: Gene Ontology annotations
Description: Any process that decreases the stability of a protein, making it more vulnerable to degradative processes or aggregation.
Identifier: GO:0031648
Synonyms: negative regulation of protein stability; protein destabilisation
Parent terms: is a regulation of protein stability
Aspect: biological process
Evidence codes: IEA electronic annotation

Genes annotated directly: involved in, IEA (23):
- CARD8 (caspase recruitment domain family member 8)
- CCDC88C (coiled-coil domain containing 88C)
- CTSH (cathepsin H)
- D2HGDH (D-2-hydroxyglutarate dehydrogenase)
- DAZAP2 (DAZ associated protein 2)
- FBXL3 (F-box and leucine rich repeat protein 3)
- GGA3 (golgi associated, gamma adaptin ear containing, ARF binding protein 3)
- HDAC6 (histone deacetylase 6)
- HTT (huntingtin)
- KDM8 (lysine demethylase 8)
- KLF1 (KLF transcription factor 1)
- MYLIP (myosin regulatory light chain interacting protein)
- NR1D1 (nuclear receptor subfamily 1 group D member 1)
- PEX2 (peroxisomal biogenesis factor 2)
- PRKN (parkin RBR E3 ubiquitin protein ligase)
- PRNP (prion protein)
- RAD23A (RAD23 homolog A, nucleotide excision repair protein)
- SENP2 (SUMO specific peptidase 2)
- SIRT6 (sirtuin 6)
- SNCA (synuclein alpha)
- SOX17 (SRY-box transcription factor 17)
- TRIM21 (tripartite motif containing 21)
- UTP25 (UTP25 small subunit processome component)
